Organism: Homo sapiens
Source: Enrichr library Azimuth 2023
Set type: marker genes of a cell type
Resource: https://azimuth.hubmapconsortium.org/

Genes (9):
DKK1 CD248 CFD IGFBP1 SCARA5 SERPINE1 APOD CHRDL1 GAS1

Gene list: Fetal Development-L2-Placenta-IGFBP1 DKK1 Positive Cells
